Transcription factor: Tcf12 (transcription factor 12) (part 5 of 8)
Species: Mus musculus
Database: UniBind robust binding sites
Method: ChIP-seq peaks with a well-placed motif match, within 1000 bases of a transcription start site; from most of the collection's experiments

Genes with a site, most supported first, continued:
Rbmxl2, Cyb5r2, Rpl27a, Snora3, Dennd2b, Ipo7, Zfp143, ENSMUSG00000073867, Wee1, Adm, ENSMUSG00000099803, B430319F04Rik, Usp47, Dkk3, ENSMUSG00000085945, Rassf10, Gm45355, Btbd10, Far1, Copb1, Nucb2, Xylt1, Coq7, Gm45236, Gde1,
Ccp110, Gprc5b, ENSMUSG00000109404, Uqcrc2, Gm45112, Mosmo, ENSMUSG00000097343, Vwa3a, Gm44661, Mettl9, ENSMUSG00000053358, Hs3st2, ENSMUSG00000108351, Plk1, ENSMUSG00000086942, Hs3st4, Gm27040, Gm30717, Sgf29, 2510046G10Rik, Coro1a, Mapk3, Gm57854, Ino80e, Hirip3,
Kctd13, Gm21984, Mvp, Prrt2, Zfp553, Srcap, 1700008J07Rik, Rnf40, Cfap119, Orai3, Stx1b, Zfp646, Prss53, Bckdk, Kat8, Cox6a2, Rusf1, Rgs10, Sec23ip, Gm44672, Htra1, Pstk, Acadsb, Ikzf5, Cpxm2,
Gm15677, Oat, Lhpp, Eef1akmt2, Uros, Bccip, Dock1, ENSMUSG00000109598, ENSMUSG00000109898, ENSMUSG00000110078, Ppp2r2d, Mapk1ip1, Bnip3, Pwwp2b, Adgra1, Kndc1, Ano9, Ptdss2, Pidd1, Cd151, Ap2a2, ENSMUSG00000109958, Krtap5-5, Krtap5-20, ENSMUSG00000089731,
ENSMUSG00000109936, Syt8, Prr33, Cd81, R74862, Tnfrsf22, Shank2, Cttn, Gm14376, Ano1, Fgf4, Ccnd1, Tpcn2, Lrrc8e, Map2k7, Gm49320, Ccl25, Elavl1, Cers4, Zfp958, Gm7461, Gm45075, Tnfsf13b, Gm32540, Rab20,
Naxd, Cars2, Gm45560, ENSMUSG00000109582, Mir1968, Tmem255b, Rasa3, Cln8, Angpt2, Gm21769, 6820431F20Rik, Thsd1, 1810012K16Rik, Vdac3, Nkx6-3, Gpat4, ENSMUSG00000103925, Gins4, Sfrp1, Ido1, Adam3, Adam32, Htra4, Pomk, Fnta,
Rnf170, Hook3, Gm45692, Leprotl1, ENSMUSG00000054247, Ppp1r3b, Eri1, Mfhas1, Cldn23, Trmt9b, Sgcz, Tusc3, Zdhhc2, Mtmr7, Cfap97, Slc25a4, Gm8575, Stox2, Ing2, ENSMUSG00000074357, E030037K01Rik, Dctd, ENSMUSG00000109944, Spata4, ENSMUSG00000089708,
Wdr17, Hand2os1, Hdnr, Hmgb2, BC030500, Sh3rf1, Cpe, Klhl2, Tmem192, Gm45242, Tma16, Npy5r, ENSMUSG00000087266, Gm22018, Ints10, Lpl, Atp6v1b2, Slc18a1, ENSMUSG00000111594, Zfp868, Zfp964, Pbx4, Cilp2, Ndufa13, Sugp1,
Mau2, Borcs8, Rfxank, Ell, Gdf15, Pik3r2, ENSMUSG00000100691, ENSMUSG00000101854, Gm35256, Ocel1, Ano8, B3gnt3, Zfp617, Rab8a, Gm16091, Fam32a, Calr3, 1700030K09Rik, Nwd1, Tom1, Gm45822, Pou4f2, Slc10a7, Mmaa, ENSMUSG00000097174,
Hhip, Tbc1d9, ENSMUSG00000074228, Elmod2, Tecr, Adgre5, Misp3, Rln3, Gm37352, Nacc1, Lyl1, Gadd45gip1, Rad23a, ENSMUSG00000003812, Get3, Zfp791, Mylk3, Gm45643, Gm22428, ENSMUSG00000110216, Mmp2, Nudt21, Ogfod1, Adgrg1, Gm31036,
Cfap20, Cnot1, 4930513N10Rik, Sap18b, ENSMUSG00000110661, Cdh11, Gm45391, Cmtm3, Tradd, Fbxl8, Exoc3l, Pard6a, Acd, Mir7074, Slc7a6, Cdh3, Cog8, Nip7, Cog4, St3gal2, Aars1, Exosc6, ENSMUSG00000084808, Adat1, Adamts18,
Cdyl2, Gcsh, Gan, Hsd17b2, Kcng4, Atp2c2, Klhl36, A330074K22Rik, Mir7687, Gins2, ENSMUSG00000097773, Foxl1, 1700018B08Rik, Gm27045, Zcchc14, Banp, Gm27011, Pabpn1l, Mir6396, 2810013P06Rik, Cpne7, Chmp1a, Spata33, Vps9d1, Zfp276,
Spire2, Tubb3, Drc4, Abcb10, Exoc8, Sprtn, Ntpcr, Pcnx2, A730098A19Rik, Coa6, Tarbp1, Gm32856, Gria4, Fut4, ENSMUSG00000059658, Izumo1r, Panx1, Vstm5, Zfp558, Zfp426, Zfp846, Ubl5, Col5a3, Dnmt1, S1pr2,
Mrpl4, Mir1900, Gm47079, Raver1, ENSMUSG00000086016, ENSMUSG00000111497, Pde4a, Qtrt1, Gm16853, Tmed1, Spc24, Rab3d, Elavl3, Ecsit, Elof1, ENSMUSG00000111856, Acp5, Zfp872, Zfp809, Matcap2, Bmper, Jam3, Gm48801, St14, Aplp2,
Hyls1, Pate2, ENSMUSG00000086984, Stt3a, Gm26787, Gm48717, Pknox2, Robo4, Esam, Vsig2, Siae, Spa17, Zfp202, ENSMUSG00000097205, ENSMUSG00000111504, Gm48565, ENSMUSG00000111462, Mir125b-1, Gm28119, ENSMUSG00000093745, Nectin1, ENSMUSG00000111637, ENSMUSG00000111283, Mcam, ENSMUSG00000097617,
Abcg4, Phldb1, Kmt2a, ENSMUSG00000110773, Ube4a, Scn2b, Tmprss13, 4833428L15Rik, Cep164, Sik3, ENSMUSG00000074373, Zpr1, ENSMUSG00000094893, Ttc12, Sik2, Gm32742, Arhgap20, Gm16124, Dmxl2, Dnaja4, Skic8, Hykk, Chrna5, Imp3, Sin3a,
Rpp25, Ulk3, Cyp1a1, Islr, 1600029O15Rik, Cd276, ENSMUSG00000103486, Rec114, Gm15507, Gm17853, Gm34424, Paqr5, Itga11, Gm2553, Snapc5, Tipin, Dennd4a, Igdcc4, Igdcc3, Rasl12, Rbpms2, Csnk1g1, Snx1, Ca12, Aph1b,
Rab8b, Lactb, Gm22145, B230323A14Rik, Gtf2a2, Ccnb2, Mindy2, Gm10642, Adam10, Polr2m, Mns1, Tex9, Nedd4, Prtg, Pigb, Pigbos1, Rab27a, Rsl24d1, Myo5a, Myo5c, Gsta4, Ooep, Sh3bgrl2, Gm2109, Elovl4,
Bckdhb, Gm36278, ENSMUSG00000056031, Dop1a, Ripply2, Cyb5r4, Nt5e, Zfp949, Minar1, Ankrd34c, Zic1, Zic4, ENSMUSG00000100341, Chst2, Pcolce2, Gm16127, Atr, 1700065D16Rik, Xrn1, ENSMUSG00000097777, ENSMUSG00000102097, Spsb4, Slc25a36, Nmnat3, ENSMUSG00000100563,
Ephb1, Ky, Gm36958, Gm47416, Slco2a1, Rab6b, Topbp1, Gm29600, 5830418P13Rik, Ackr4, Cpne4, Wdr82, Pcbp4, Gm28959, Dock3, ENSMUSG00000092963, ENSMUSG00000102300, Gm9917, Gnai2, Mon1a, Ip6k1, 4930535L15Rik, Amigo3, Apeh, Bsn,
Gm37247, Amt, Gm37401, Lamb2, Impdh2, Wdr6, Gm49209, Uqcrc1, Trex1, Elp6, Setd2, Gm43127, Arpp21, Gm47875, ENSMUSG00000111532, ENSMUSG00000111364, Clasp2, Crtap, Cnot10, Gm31410, Azi2, Cmc1, Gm17399, Itga9, Plcd1,
Myd88, Gm47320, Wdr48, Gm2449, ENSMUSG00000111639, Rpsa, Ccdc13, 9530059O14Rik, Mir138-1, Gm47135, Tmem158, Lars2, Suv39h1, Rbm3, Rbm3os, Srpx, Usp9x, Ddx3x, Gm14636, Chst7, Usp11, Klhl13, Gm14523, Il13ra1, Gm14549,
Steep1, Ube2a, Nkrf, Sowahd, Rpl39, Rhox13, C1galt1c1, Gria3, Xiap, Smarca1, Apln, Xpnpep2, Utp14a, Zfp280c, Stk26, Pabir2, Zfp449, Ints6l, Atp11c, Ids, Mtm1, Mtmr1, Hmgb3, Cetn2, Nsdhl,
Zfp185, Zfp275, Zfp92, Gm26726, Haus7, Bcap31, Abcd1, Srpk3, Rpl10, Lage3, Fam3a, Gm14717, Tbl1x, Tab3, Il1rapl1, Maged1, Gspt2, Ophn1, Yipf6, Taf1, Rtl5, Cited1, Gm14858, Nap1l2, Gm19200,
Gm6222, Slc16a2, Uprt, 5530601H04Rik, Pgk1, Taf9b, Fndc3c1, Itm2a, Tbx22, 2810403D21Rik, ENSMUSG00000083210, Hdx, Pabpc5, Pcdh11x, Cldn34c1, Armcx4, B230119M05Rik, Armcx6, Tceal9, BC065397, Nrk, Gm8061, Morc4, ENSMUSG00000086441, Frmpd3,
Prps1, Nxt2, Amot, Lrch2, Gnl3l, Gm15138, Kdm5c, Tspyl2, Gpr173, 3010001F23Rik, Shroom2, Klf8, Ubqln2, Sat1, Gm15156, Cnksr2, Eif1ax, Bclaf3, Scml2, Rai2, Syap1, Ctps2, Gpm6b, Ofd1, Trappc2,
Frmpd4, Msl3, Eif2s3y, Gm7341, ENSMUSG00000098104, Tcea1, Rb1cc1, ENSMUSG00000090031, Gm37225, Gm16284, Gm38178, Gm28669, ENSMUSG00000101652, Sbspon, Rdh10, Ube2w, Gm38342, Crispld1, Gm16070, Paqr8, 6720483E21Rik, Efhc1, Tram2, Gm7094, ENSMUSG00000099343,
Rims1, Col19a1, Lmbrd1, Gm9443, Gm37906, Rab23, Gm28631, Gm26788, ENSMUSG00000103001, ENSMUSG00000102202, Neurl3, Kansl3, Gm42417, Ankrd39, Gm33533, Vwa3b, Inpp4a, ENSMUSG00000102231, Lipt1, Lyg1, Rev1, Lonrf2, Gm37707, Mir6349, Npas2,
Rpl31, Il1r1, Il18r1, Slc9a2, Slc67a2, Fhl2, ENSMUSG00000100701, Gulp1, Wdr75, Dnah7c, Gm28151, Slc39a10, ENSMUSG00000101702, Myo1b, Gm28177, Gm37242, Inpp1, 1700019A02Rik, Osgepl1, Gm37863, Mir7681, ENSMUSG00000087022, Ppil3, Nif3l1, Orc2,
Gm15834, Gm20257, Fzd7, Bmpr2, ENSMUSG00000103215, Gm11587, Zdbf2, ENSMUSG00000087561, ENSMUSG00000092705, Fastkd2, Mdh1b, Ccnyl1, 2810408I11Rik, Crygb, Pikfyve, Pth2r, Gm16076, ENSMUSG00000101387, Atic, ENSMUSG00000094050, ENSMUSG00000093956, Smarcal1, Igfbp5, ENSMUSG00000100444, Mir1928,
Aamp, Gm37931, Slc11a1, Ctdsp1, Vil1, Plcd4, ENSMUSG00000099472, Gm16582, Ihh, Zfand2b, Ankzf1, Atg9a, A630095N17Rik, Ptprn, Epha4, Gm28386, ENSMUSG00000099364, Cul3, Nyap2, Col4a4, Col4a3, Mff, ENSMUSG00000097564, Gm47791, ENSMUSG00000113973,
Gm47955, Gm47969, Sphkap, Dner, 4933407L21Rik, ENSMUSG00000091806, Ptma, Pde6d, Gm37447, Eif4e2, Snorc, Ngef, Sag, ENSMUSG00000100908, Ackr3, ENSMUSG00000098368, Cops8, Gm28199, Gm17090, Klhl30, Gm29100, Gm29099, ENSMUSG00000101522, Ndufa10, Cops9,
ENSMUSG00000101952, Atg4b, Dtymk, Gin1, B230216N24Rik, Rnf152, Gm17634, ENSMUSG00000054006, Vps4b, Serpinb5, Tsn, Gm23497, Tmem37, C1ql2, Insig2, Gm37174, Ddx18, Slc35f5, Rab3gap1, Dars1, Gm37283, Gm28857, Mapkapk2, Gm28914, Slc26a9,
Slc41a1, Nucks1, Blacat1, F730311O21Rik, Gm15849, ENSMUSG00000101102, ENSMUSG00000116158, Atp2b4, Gm15851, Gm1627, Cyb5r1, Arl8a, Gpr37l1, Rnpep, Tnnt2, Cacna1s, Gm37759, Kif21b, Inava, Gm24086, Gm4258, Nek7, ENSMUSG00000099808, Cfhr3, Gm37671,
Rnf2, Gm46246, Cacna1e, Cep350, ENSMUSG00000102833, Fam163a, Axdnd1, Fam20b, ENSMUSG00000103971, Mrps14, Rc3h1, Gm37634, Cenpl, Dars2, Gm5049, Fasl, Prrc2c, Scyl3, Gm37559, Cd247, Mael, Gm37982, Lmx1a, Ddr2, Uhmk1,
4930500M09Rik, ENSMUSG00000053925, Fcer1g, B4galt3, Arhgap30, ENSMUSG00000104351, 4933439K11Rik, Or6k4, Gm38101, Gm36992, ENSMUSG00000093132, Gm37519, ENSMUSG00000101746, Spmip3, ENSMUSG00000104126, Gm16564, Smyd3, Gm31728, ENSMUSG00000055676, Sde2, Lefty1, Gm36961, Degs1l, Dnah14, ENSMUSG00000089429,
Capn8, Mia3, Mir1981, Gm37662, Eprs1, ENSMUSG00000097261, D1Pas1, Gm37912, Prox1, Gm23153, ENSMUSG00000106474, Angel2, Tatdn3, Nsl1, D730003I15Rik, ENSMUSG00000102246, ENSMUSG00000095504, Nek2, Gm38037, ENSMUSG00000094131, Hhat, Gm37691, A330023F24Rik, Gm16897, Cr1l,
Gm18703, Esr1, Vip, Fbxo5, Mtrf1l, Tab2, Fbxo30, ENSMUSG00000097007, Epm2a, Ltv1, ENSMUSG00000111888, Gm20125, Gm47760, Heca, Ccdc28a, Olig3, Il20ra, 4930405J17Rik, ENSMUSG00000111447, Bclaf1, ENSMUSG00000069713, Mtfr2, ENSMUSG00000092051, Hbs1l, Gm5420,
ENSMUSG00000097107, ENSMUSG00000044268, Eya4, Enpp3, Med23, Arg1, ENSMUSG00000112758, ENSMUSG00000111970, Epb41l2, Ptprk, 9330159F19Rik, Gm24286, Cenpw, Trmt11, Hddc2, Rnf217, Gm26564, Frk, Gm47044, Marcks, ENSMUSG00000097742, Lama4, ENSMUSG00000111877, Gm16210, Mfsd4b3-ps,
Gm8055, Gm8948, Cdk19, ENSMUSG00000038491, Zbtb24, Gm29245, Sobp, 1700027J07Rik, Atg5, Popdc3, Gm15934, Gm6627, Gopc, Gm47580, Rps19-ps10, Slc35f1, Fam184a, Gm16998, Duxf3, Ccdc138, Pla2g12b, ENSMUSG00000091184, Anapc16, Ascc1, Cdh23,
Prf1, D830039M14Rik, Aifm2, Hkdc1, Vps26a, ENSMUSG00000045391, Dnajc12, Ctnna3, Lrrtm3, 1110002J07Rik, Gm26576, Gm31763, Tfam, Zwint, Pcdh15, Rab36, Gm5779, Zfp280b, Mcm3ap, Ybey, Col6a2, ENSMUSG00000112612, Ube2g2, Krtap10-22, Krtap10-25,
Krtap10-29, Krtap10-20, Trpm2, Gatd3a, Gm47992, ENSMUSG00000112224, Gm30400, Slc1a6, 2610008E11Rik, Shc2, Gm47163, Tpgs1, E130317F20Rik, Plppr3, Tmem259, Ndufs7, 2310011J03Rik, Uqcr11, ENSMUSG00000089228, Atp8b3, Rexo1, Gm49322, Ap3d1, Sf3a2, Plekhj1,
Sppl2b, Lsm7, Tmprss9, Timm13, Diras1, Gm16099, Dapk3, ENSMUSG00000053603, Nmrk2, Matk, Mrpl54, Cactin, Tbxa2r, Hmg20b, Mir1191b, Gm47697, BC025920, Ankrd24, Gm38560, ENSMUSG00000112084, Slc41a2, Gm40723, ENSMUSG00000111514, Ckap4, Tcp11l2,
Polr3b, ENSMUSG00000097309, Gm47362, Gm47363, Gm16270, Gm16280, Ascl1, Nup37, Parpbp, Washc3, Dram1, Mybpc1, Gm29807, Slc5a8, Actr6, ENSMUSG00000098394, ENSMUSG00000099136, Rmst, Nedd1, Snrpf, 4933408J17Rik, ENSMUSG00000090159, Ntrn4it1, Gm48868, Gm48880,
2310039L15Rik, Dcn, ENSMUSG00000055108, Gm34921, Cep290, Tmtc3, Tmtc2, Gm29685, Ppp1r12a, Brcc3dc, ENSMUSG00000112430, Gm47865, Caps2, Zfc3h1, Kcnmb4os1, Gm26579, Gm10271, Lrrc10, Cpm, Slc35e3, ENSMUSG00000112711, ENSMUSG00000112470, Saxo6, ENSMUSG00000104443, Cand1,
4930477N07Rik, Irak3, Tmbim4, 9230105E05Rik, Gm15961, Gm15910, Gm50454, ENSMUSG00000112417, Tafa2, Gm47862, ENSMUSG00000112208, Gm47972, B4galnt1, Slc26a10, Ddit3, ENSMUSG00000092384, LOC139637967, Gm47200, ENSMUSG00000086499, Ackr5, Sdr9c7, Mip, Apon, Il23a, Gm23241,
Pan2, Cnpy2, Nabp2, Rpl41, Pisd-ps1, ENSMUSG00000088519, ENSMUSG00000084310, Sec14l4, Gm11956, ENSMUSG00000065627, Mtmr3, Gm11961, Gas2l1, Pold2, Camk2b, Ccm2, Gm11978, Adcy1, Ikzf1, Cobl, Vstm2a, Sec61g, Fbxo48, Eldr, Plek,
C1d, Gm16140, Meis1, Rab1a, Aftph, Gm23582, Gm12052, Commd1b, Papolg, ENSMUSG00000084769, ENSMUSG00000055010, ENSMUSG00000085167, Bcl11a, ENSMUSG00000086439, ENSMUSG00000032985, Efemp1, Pnpt1, Prorsd1, ENSMUSG00000085165, Mtif2, Rps27a, Clhc1, Acyp2, ENSMUSG00000085772, Ubtd2,
Rpsa-ps4, ENSMUSG00000073052, Kcnmb1, Foxi1, Dock2, Rars1, Gabrg2, Gabra1, Slu7, C1qtnf2, Ttc1, Clint1, Adam19, Mir7239, Med7, Gm12175, Irgm1, Tbc1d9b, Mrnip, Adamts2, ENSMUSG00000085564, Zfp879, Gm12660, Zfp354a, Gm12201,
Trappc2b, Gm39822, Tcf7, Uqcrq, ENSMUSG00000049427, Kif3a, A430108G06Rik, Slc22a5, Slc22a4, Pdlim4, Rapgef6, Hint1, Gpx3, Slc36a3os, Fat2, Atox1, Nmur2, Gm12247, Gemin5, Mrpl22, Zfp672, ENSMUSG00000087347, Gm12258, H3f4, Trim11,
2310058D17Rik, ENSMUSG00000072902, Iba57, Gjc2, 2310033P09Rik, Arf1, Wnt3a, ENSMUSG00000093572, Prss38, Gm15755, Zfp867, Nlrp3, Cops3, Gm12714, Tom1l2, Drc3, Alkbh5, ENSMUSG00000094566, Map2k3, Map2k3os, Mapk7, Sack1g, Gm12273, Pigl, Ubb,
ENSMUSG00000087120, ENSMUSG00000077457, Zfp287, ENSMUSG00000084020, Fbxw10, ENSMUSG00000086490, Dnah9, Gm12296, Rcvrn, Glp2r, C78197, Mir6406, Ntn1, Rnf222, Ctc1, Gm12306, ENSMUSG00000088787, Hes7, Aloxe3, Gucy2e, Trappc1, Dnah2, Trp53, Polr2a, Plscr3,
Slc2a4, Cldn7, Ctdnep1, Elp5, ENSMUSG00000105100, Clec10a, Slc16a11, Slc16a13, Bacc1, Alox12, Alox15, Tm4sf5, Spag7, Kif1c, Inca1, C1qbp, Gm12326, Xaf1, Fbxo39, Atp2a3, Ncbp3, P2rx5, Trpv3, Aspa, Gm49340,
Spata22, Or1e1, Ccdc92b, ENSMUSG00000093164, Mnt, Tsr1, Mir22, Inpp5k, ENSMUSG00000087059, Rph3al, Vps53, Timm22, ENSMUSG00000082550, Ankrd13b, Git1, Taok1, ENSMUSG00000081924, Mir144, ENSMUSG00000070065, ENSMUSG00000104813, Supt6, Sdf2, Aldoc, Vtn, Poldip2,
Vma12, Wsb1, Nf1, Omg, Gm24887, Atad5, Adap2, Rhbdl3, 5730455P16Rik, Zfp207, Psmd11, Gm11417, 1700071K01Rik, Gm38577, Gm11422, Fndc8, Slfn5, Slfn9, Slfn8, Slfn2, Slfn1, AA465934, Mmp28, Hnf1b, Lhx1,
Lhx1os, Myo19, Pigw, Gm11439, Appbp2, Appbp2os, ENSMUSG00000088136, Bcas3os1, 2610027K06Rik, Dhx40, Smg8, ENSMUSG00000098943, ENSMUSG00000105025, Septin4, Hsf5, Gm15892, Msi2, C030037D09Rik, Gm11493, Scpep1, Elobl, Pctp, Wfikkn2, Abcc3, ENSMUSG00000089404,
ENSMUSG00000085992, Spop, ENSMUSG00000085578, 4833417C18Rik, Gip, Calcoco2, Hoxb3os, ENSMUSG00000081249, Copz2, Mrpl10, Lrrc46, Tbx21, Tbkbp1, ENSMUSG00000047988, ENSMUSG00000085586, ENSMUSG00000093004, Pcgf2, B230217C12Rik, Fbxo47, Gm11630, Plxdc1, Med1, Tcap, Gm12352, Thra,
Wipf2, Top2a, Krt222, Krtap3-2, Krtap4-24, Gm14182, ENSMUSG00000086688, Krtap17-1, Krt13, Krt19, Krt42, Klhl11, Zfp385c, Kat2a, Ghdc, Stat3, Naglu, Retreg3, Tubg1, ENSMUSG00000092762, Plekhh3, Cntnap1, Ccr10, Vps25, Coa3,
Cntd1, Aoc2, Gm28156, Meox1, Pyy, Nags, ENSMUSG00000087339, Atxn7l3, Rundc3a, Grn, Gpatch8, Ccdc43, Adam11, Dcakd, Fmnl1, Plekhm1, Lyzl6, Gosr2, C130046K22Rik, Arf2, Sppl2c, Gm11659, ENSMUSG00000082706, Itgb3, Gm11624,
Ace, Taco1, ENSMUSG00000085255, Limd2, ENSMUSG00000075480, Strada, Ftsj3, Psmc5, Tcam1, Ern1, Snord104, Gm22711, ENSMUSG00000105884, Cep95, Gm11706, Kpna2, Nol11, Psmd12, C330019F10Rik, Gm11649, Helz, ENSMUSG00000059706, ENSMUSG00000087184, Cacng4, Gm11670,
ENSMUSG00000086733, ENSMUSG00000087393, Sox9, 1700092K14Rik, Cd300a, Cd300c, Cdr2l, Slc16a5, Armc7, Unk, Acox1, Ten1, Cdk3, Ubald2, Ube2o, ENSMUSG00000086902, Snhg20, ENSMUSG00000088529, Mir6516, Gm11730, Gm11732, 6030468B19Rik, Tmem235, Socs3, Cep295nl,
Ccdc40, Tbc1d16, Sgsh, Slc26a11, Rnf213, Nptx1, Gm11762, Rptor, Reno1, ENSMUSG00000085501, 0610009L18Rik, Actg1, Nploc4, Mrpl12, ENSMUSG00000084983, Arhgdia, ENSMUSG00000102881, Ptchd3, Gm15643, Dnajc27, Gm48532, ENSMUSG00000112404, Gdf7, Sdc1, ENSMUSG00000096940,
Laptm4a, ENSMUSG00000060647, 1700022H16Rik, Kcns3, Msgn1, Gm40271, Mir6387, Cimip5, Gm22748, Gm49326, Zfp996, Gm49370, Gm40847, Gm48525, ENSMUSG00000113570, Gm48667, Gm49697, ENSMUSG00000069755, 3110053B16Rik, Gm47437, Taf1b, Id2, Rnf144a, Mir6538, 4933409F18Rik,
Sox11, Dcdc2c, Trappc12, Myt1l, Gm20208, Alkal2, Gm48117, Slc26a4, Pik3cg, ENSMUSG00000092931, Polr1f, Meox2, Ifrd1, Gm7008, Pnpla8, Gm36971, Gm43517, Prkd1, Coch, 1700031P21Rik, ENSMUSG00000095590, Snx6, Brms1l, Gm25917, Gm19990,
C87198, Pax9, Foxa1, Sec23a, Klhl28, Togaram1, Gm47490, Gm31447, Lrr1, L2hgdh, Dmac2l, Pygl, F730035M05Rik, Actr10, Psma3, ENSMUSG00000114028, Six1, Cdc50b, Sertad4b-ps, Rhoj, Mthfd1, Gm47525, ENSMUSG00000112784, Plekhg3, Mir5135,
Rdh11, Rdh12, 9430078K24Rik, Zfp36l1, Gm47767, Gm47766, Actn1, Exd2, Ccdc177, Slc8a3, Med6, Map3k9, ENSMUSG00000113303, Gm48242, Rbm25, Papln, Acot1, Gm40474, Ptgr2, Vsx2, D030025P21Rik, Ylpm1, Dlst, Gm47819, Ift43,
ENSMUSG00000088403, Ism2, Gm48388, Gm6190, Adck1, Gm5655, Ston2, Gm47116, Nrde2, Ttc7b, Rps6ka5, Dglucy, Ppp4r3a, D130020L05Rik, ENSMUSG00000113817, Gm16339, ENSMUSG00000113265, Golga5, Chga, Ubr7, Gon7, Gm28051, Btbd7, Unc79, Asb2,
Ifi27, Serpina3h, Gm24334, Gm49732, Clmn, Tcl1, D430019H16Rik, Gm47796, Bdkrb2, Atg2b, Gskip, Gm19554, 1700121N20Rik, Gm16084, Eml1, Evl, Slc25a29, Begain, Gm27528, Mir1247, Dio3os, Wdr20, Rcor1, Exoc3l4, Gm266,
Gm40578, Eif5, Ckb, Trmt61a, Coa8, Bag5, Gm15995, Zfyve21, Xrcc3, Aspg, Gm38123, Siva1, ENSMUSG00000103898, Cdca4, Mir6941, Jag2, Mta1, Crip1, Tmem121, ENSMUSG00000102301, ENSMUSG00000106239, Ptprn2, ENSMUSG00000099907, Gm48530, 2810429I04Rik,
ENSMUSG00000113259, Gm48010, Klf6, Gm9742, Adarb2, ENSMUSG00000113493, B3galnt2, Ggps1, Arid4b, AW209491, ENSMUSG00000097806, Yae1d1, Gm48778, Trgv1, Zkscan3, H3c10, H4c18, ENSMUSG00000106440, Mir1983, Prss16, Vmn1r200, Zfp322a, H2bc6, ENSMUSG00000080741, H2bc4,
H2ac6, H2bc1, H2ac1, ENSMUSG00000105874, Gmnn, Aldh5a1, ENSMUSG00000086448, Mrs2, Dcdc2a, Exoc2, ENSMUSG00000056257, Gm11376, Foxf2, 1700018A04Rik, ENSMUSG00000098266, ENSMUSG00000085770, Serpinb1c, Serpinb9, Serpinb6c, Gm40909, Eci3, Gm40910, Gm48706, Rpp40, Gm48766,
ENSMUSG00000114851, ENSMUSG00000100760, Dsp, ENSMUSG00000103789, Bloc1s5, Gm47400, Gm47509, Gm47348, ENSMUSG00000114300, ENSMUSG00000114491, Gm47061, Gm35160, Pak1ip1, A730081D07Rik, Gm48570, Tmem170b, Gfod1, Gm5083, Jarid2, Atxn1, Stmnd1, Kif13a, Dek, ENSMUSG00000114681, ENSMUSG00000114959,
Gm36346, A330048O09Rik, Zfp169, ENSMUSG00000053181, ENSMUSG00000113037, Barx1, Rpl17-ps6, Card19, Ogn, Cenpp, Nol8, Iars1, Gm25394, Secisbp2, Gm43262, Msx2, Sfxn1, Hrh2, Gm16578, Gm48623, Arl10, Faf2, 5330429C05Rik, Prr7, Caml,
Gm28760, Cxcl14, Gm10782, Klhl3, Gm47942, Isca1, ENSMUSG00000089875, ENSMUSG00000114490, Gm48396, Gm48488, Gm48500, Gm3325, Mir27b, Mir23b, Ptch1, Gm47390, Slc35d2, ENSMUSG00000110393, Zfp369, Zfp748, 9430065F17Rik, Krabd5, 4930525G20Rik, Adcy2, ENSMUSG00000113121,
Ice1, Irx2, ENSMUSG00000093587, D730050B12Rik, Slc6a3, Trip13, Brd9, Gm15912, Slc9a3, Pdcd6, Sdha, Ccdc127, Zfp72, Zfp825, Gm49763, Gm47467, Pcsk1, Slf1, 2210408I21Rik, Nr2f1os, 9330111N05Rik, Gm4211, Gm17750, Tmem161b, A230107N01Rik,
LOC118568041, Cox7c, Rps23, Ssbp2, Gm22778, Msh3, Dhfr, Zfyve16, Bhmt, Dmgdh, Bhmt2, Arsb, Gm47210, Gm47216, Scamp1, Gm36991, Gm32351, Tbca, Poc5, Ankrd31, ENSMUSG00000097932, 5330416C01Rik, Ankra2, Utp15, Foxd1,
Gm807, ENSMUSG00000097828, Bdp1, Naip6, ENSMUSG00000114332, Gm41043, Shisal2b, Rnf180, ENSMUSG00000042590, ENSMUSG00000114519, Depdc1b, ENSMUSG00000090358, Gm15287, Gm15325, Gm15322, Gm37427, Il6st, ENSMUSG00000074650, Gm9848, Hspb3, ENSMUSG00000114962, Arl15, A430090L17Rik, Ndufs4, Gm10734,
Mrps30, ENSMUSG00000097411, Zbtb35, Anxa2r2, Anxa2r1, Tcstv1b, ENSMUSG00000079391, 2610042L04Rik, Gm8206, ENSMUSG00000072723, Gm26661, Fam107a, Cadps, Gm5087, Synpr, Gm11100, Thoc7, Nek10, ENSMUSG00000114390, Gm7084, Ube2e1, Gm2237, Saysd1, Kcnk16, Nudt13,
Anxa7, Pofut4, Vcl, ENSMUSG00000114875, ENSMUSG00000084940, 4930519K11Rik, Gm49098, Gm17105, ENSMUSG00000114288, Zmiz1, Gm47920, Slmap, Arf4, ENSMUSG00000090861, Appl1, Lrtm1, Actr8, Gm18760, Dcp1a, Glt8d1, Spcs1, Uqcc5, Dnah1, Gm49217, ENSMUSG00000057606,
Hacl1, Btd, Gm49387, Dph3, Oxnad1, Drgx, Vstm4, Ptpn20, Rbp3, 9230112D13Rik, Ghitm, Tspan14, Mat1a, Sftpd, ENSMUSG00000114544, Gm49081, ENSMUSG00000115056, Ptgdr, Gm16976, ENSMUSG00000115275, Bmp4, Gm15221, Rubie, 4933425B07Rik, Gm49319,
Cdkn3, Gmfb, Lgals3, Gm8353, Atg14, Gm49310, Tmem260, Gm49120, Gm49156, 4933429O19Rik, Mettl17, Arhgef40, Gm16617, Mettl3, Gm30214, Trav3-4, Trav18, ENSMUSG00000104658, Traj26, Traj25, Traj15, Traj14, Traj13, Oxa1l, Mmp14,
ENSMUSG00000115270, Psmb5, Psmb11, Il25, Mir208a, Myh7, Ap1g2, Dcaf11, ENSMUSG00000053588, Psme1, Gmpr2, Nedd8, Adcy4, Nfatc4, Cbln3, Khnyn, Rnf17, Zmym5, ENSMUSG00000089840, Eef1akmt1, 1700039M10Rik, Sap18, Mir3077, Ska3, Mrpl57,
Cab39l, Setdb2, ENSMUSG00000021983, 4930563I02Rik, ENSMUSG00000115627, Sacs, Trim13, ENSMUSG00000102151, Gm37820, Gucy1b2, Gm5802, ENSMUSG00000114571, Fam124a, ENSMUSG00000114260, Defb42, Defb30, Ctsb, ENSMUSG00000087652, Rp1l1, Prss52, 4930471C04Rik, Gm41177, Fzd3, Pbk, Scara3,
Stmn4, Ppp2r2a, Nefl, Stc1, ENSMUSG00000114833, Nkx3-1, ENSMUSG00000114316, Egr3, Piwil2, ENSMUSG00000077577, Polr3d, Mir320, Nudt18, Dok2, Mlnr-ps, Med4, Htr2a, Lrrc63, Lcp1, Gpalpp1, Nufip1, Serp2, Enox1, Dnajc15, Akap11,
Wbp4, Elf1, ENSMUSG00000093684, Sugt1, ENSMUSG00000097927, Gm49542, Pcdh20, Gm33450, Dach1, ENSMUSG00000054391, Gm41231, Commd6, Uchl3, ENSMUSG00000095037, Cln5, Fbxl3, 4930432J09Rik, ENSMUSG00000060143, Gm48970, Trim52, Dct, ENSMUSG00000115774, Mir6391, Uggt2, Gm16835,
ENSMUSG00000084476, Slc15a1, Timm8a2, Tm9sf2, ENSMUSG00000085615, Clybl, ENSMUSG00000095311, Zic5, Zic2, 2610035F20Rik, Gm9399, Pcca, Btf3-ps4, Plcxd3, Cplane1, Nadk2, Spef2, Brix1, Rad1, Amacr, Drosha, 6030458C11Rik, Cdh12, Cdh18, Gm48956,
Otulinl, Gm49091, ENSMUSG00000115811, Pabpc1, ENSMUSG00000115834, Gm49282, Gm15941, Gm49397, ENSMUSG00000097679, Ubr5, Dpys, ENSMUSG00000097805, Rspo2, Emc2, Gm10373, Ebag9, ENSMUSG00000060530, Mir1907, Eif3h, Gm49210, Ntaq1, Gm15943, Ndufb9, Tatdn1, Mtss1,
Gm7691, ENSMUSG00000097493, ENSMUSG00000116498, Gm41336, Tg, Sla, Zfat, Gm49422, Gm19199, Kcnk9, Dennd3, Ly6h, Gpihbp1, ENSMUSG00000099034, Zfp623, Puf60, Mir6954, Scx, Fbxl6, Slc52a2, Vps28, Foxh1, Ppp1r16a, Gm17271, 1700025B11Rik,
Eif3d, ENSMUSG00000068226, Cdc42ep1, ENSMUSG00000116287, Tab1, Rps19bp1, Mir6957, ENSMUSG00000103520, Tob2, Ndufb11b, Snu13, Naga, Cyp2d22, ENSMUSG00000098901, ENSMUSG00000116219, Serhl, Poldip3, Rnu12, Gm49463, ENSMUSG00000116338, Arfgap3, Ttll12, Parvb, Rtl6, ENSMUSG00000116409,
Pkdrej, Ttc38, Gtse1, Gramd4, ENSMUSG00000116350, ENSMUSG00000093831, Ttll8, Mapk11, Sbf1, Ncaph2, Lmf2, Sco2, Tymp, Alg10, Abcd2, ENSMUSG00000109770, Gm18685, Gxylt1, 9430014N10Rik, Twf1, Gm49173, Col2a1, Zfp641, Ccnt1, ENSMUSG00000091050,
Adcy6, Rnd1, Wnt1, Ddn, Prkag1, Kmt2d, Rhebl1, Gm49442, Dhh, Troap, Gm34284, Dnajc22, 1700120C14Rik, Bcdin3d, Smarcd1, Gpd1, ENSMUSG00000090500, Fam186a, Gm21917, Atf1, Tmprss12, ENSMUSG00000084688, Mir6961, ENSMUSG00000115912, Acvr1b,
Tamalin, A330009N23Rik, Smim41, Krt87, Krt86, Krt5, Spryd3, Itgb7, Espl1, Gm49479, Pfdn5, Pcbp2, Npff, Hoxc12, Hoxc8, Mir615, Ppp1r1a, Gm4116, Zfp263, Pam16, Smim22, Sec14l5, Gm23706, Abat, Emp2,
Gm1600, Gm49960, Mir6365, Pla2g10, Pla2g10os, Gm49432, Rrn3, Bmerb1, Ifitm7, ENSMUSG00000083536, Clxn, Gm18334, Mapk1, Ypel1, Mir130b, Gm18335, Med15, ENSMUSG00000116936, Dgcr2, Gm20518, Dgcr6, Prodh, Ccdc188, Dgcr8, Comt,
Txnrd2, 4930588K23Rik, Iglc2, Iglj2, Klhl6, Klhl24, Yeats2, Eif2b5, Vwa5b2, Gm49748, Camk2n2, Ece2, Gm9536, 2510009E07Rik, Tra2b, Mir6362, Fetub, Rfc4, ENSMUSG00000116733, St6gal1, Gm46545, AU015336, Opa1, Hes1, Fam43a,
ENSMUSG00000116581, Ppp1r2, ENSMUSG00000116617, AV205837, ENSMUSG00000096112, Wdr53, Fbxo45, Ubxn7, Adcy5, Sema5b, Parp14, Wdr5b, Gm49653, Ildr1, Golgb1, Gm49599, Fbxo40, Stxbp5l, Ndufb4, Fstl1, Arhgap31, Gm36939, Gm49734, Gramd1c, Spice1,
Boc, Mir3081, Rmp64, Ccdc80, Cd200, Gm15640, Nectin3, Dppa2, Ift57, Trmt10c, Nit2, ENSMUSG00000097876, St3gal6, Riox2, Arl6, 4930547E14Rik, Epha6, Arl13b, 4930453N24Rik, Htr1f, Gbe1, Usp25, Mir99ahg, Gm49604, 4930478L05Rik,
Mrpl39, Gm49226, ENSMUSG00000098604, Gm2541, Hemk2, Rwdd2b, Map3k7cl, Grik1, 4930553J12Rik, Paxbp1, 4931406G06Rik, Gm49614, Ifnar2, Atp5po, ENSMUSG00000087190, Cbr1, ENSMUSG00000116947, Sim2, Ripply3, Pigp, Ttc3, Dyrk1a, 1600002D24Rik, Psmg1, ENSMUSG00000117289,
Mx1, Fam3b, Tmprss2, A630089N07Rik, ENSMUSG00000023795, Gm4829, Scaf8, Gm21926, ENSMUSG00000116838, Tiam2, Serac1, Gtf2h5, Tmem181a, Dynlt1a, Gm29719, Fndc1, 1700010I14Rik, Gm34684, Slc22a3, Airn, Igf2r, ENSMUSG00000089525, Mrpl18, Tcp1, Acat2,
Phf10, ENSMUSG00000116944, Zfp948, Zfp760, Zfp820, Gm7912, Grep1, 9530082P21Rik, Elob, Prss41, Gm25092, ENSMUSG00000095266, Kctd5, Ccnf, E4f1, Zfp598, Syngr3, Rps2, Snora64, Snora78, ENSMUSG00000090101, Rpl3l, Msrb1, Clcn7, Baiap3,
Ube2i, Tpsg1, Tekt4, Msln, Ciao3, Haghl, Antkmt, Metrn, Rhbdl1, Rab40c, Capn15, Axin1, Luc7l, Neurl1b, ENSMUSG00000094969, Ip6k3, Rps2-ps9, Snrpc, Bltp3a, Gm49801, Zfp523, ENSMUSG00000117171, Fance, Armc12, Clpsl2,
Clps, Lhfpl5, Trp53cor1, Pi16, Mtch1, ENSMUSG00000086534, Btbd9, Gm50240, Gm50218, ENSMUSG00000118157, Cbs, Rrp1b, Brd4, Gm26549, Gm50036, Zfp871, ENSMUSG00000091968, Zfp811, Gm26693, Gm50050, Morc2b, Rab11b, ENSMUSG00000090952, Kifc1, Pfdn6,
Wdr46, ENSMUSG00000092512, Col11a2, BC051537, Brd2, Gm50336, Gm50335, Psmb8, Gpsm3, Atf6b, Tnxb, Nelfe, Skic2, Mir6972, C2, 1110038B12Rik, Gm25744, Hspa1l, Hspa1a, Vwa7, ENSMUSG00000096022, Clic1, Prrc2a, Gm17705, Ltb,
Gm16181, Mir6975, H2-D1, H2-Q3, H2-Q10, Cchcr1, Tcf19, Gm20483, Gm20442, Flot1, ENSMUSG00000087443, Dhx16, Mrps18b, ENSMUSG00000092224, 2410017I17Rik, H2-T7, Trim15, Polr1has, Polr1h, Mog, Runx2, ENSMUSG00000073394, Supt3, ENSMUSG00000096425, Gm9104,
Drc5, Nfkbie, Slc35b2, Gm16172, Polh, Xpo5, Polr1c, Yipf3, Mrpl2, Klc4, Rrp36, Mea1, Klhdc3, Rpl7l1, Trerf1, Guca1a, Gm50461, AI661453, Gm20517, Bysl, Med20, Tomm6os, Frs3, Gm21981, Gm15556,
Tspo2, Slc5a7, ENSMUSG00000117249, Zfp119b, Ebi3, Fsd1, Stap2, Hdgfl2, Gm49879, Arrdc5, Safb2, Safb, Ranbp3, Fut4-ps1, Dus3l, Rfx2, Gm49887, Alkbh7, Gpr108, Vav1, Nudt12os, Gm49862, Fer, A930002H24Rik, Gm18736,
ENSMUSG00000117335, Gm49925, Ddx11, Gm49940, Arhgap28, Gm9320, Gm49902, ENSMUSG00000097154, Spdya, Wdr43, ENSMUSG00000117637, Lbh, ENSMUSG00000090168, Gm9316, Slc30a6, Birc6, Gm50021, Cebpzos, Prkd3, Gm6552, Hnrnpll, Galm, Srsf7, Ttc39d, Gemin6,
Cdkl4, C230072F16Rik, ENSMUSG00000117431, Lrpprc, ENSMUSG00000098828, ENSMUSG00000099317, ENSMUSG00000117361, Lhcgr, Adcyap1, Gm1976, Gm6225, Cul2, Zfp438, Wac, ENSMUSG00000117505, Gm7523, Gm7527, Colec12, Gm50033, Gata6, Gprasp3, Riok3, Ankrd29, Gm29200, Gm29992,
Gm50097, Psma8, Kctd1, Gm50035, E430002N23Rik, Aqp4, A830021F12Rik, Cdh2, Gm50083, Dsc3, Asxl3, Rprd1a, Polr2d, Gm26533, Sft2d3, Lims2, Ercc3, Gypc, Camk4, ENSMUSG00000097710, Nrep, Gm10549, Gm22788, Wnt8a, Nme5,
Cdc25c, ENSMUSG00000097755, Matr3, Gm41693, C330008A17Rik, Pfdn1, Hars1, Hars2, ENSMUSG00000065145, Pcdhac2, Pcdhb1, Slc25a2, Pcdhgb1, Pcdhgb4, Pcdhga8, Gm37165, Pcdhga11, Pcdhgc4, Pcdhgc5, Hdac3, ENSMUSG00000118056, Pcdh12, Ndfip1, ENSMUSG00000099488, Gm15334,
Tcerg1, ENSMUSG00000118074, Gm4840, ENSMUSG00000046487, Prr16, Sncaip, Ppic, Gm19466, ENSMUSG00000086607, Gm23270, Minar2, ENSMUSG00000080779, Htr4, Napg, ENSMUSG00000114210, Gm22567, Malt1, Gm37643, Grp, Gm50118, Gm50143, Pmaip1, Gm50162, Mc4r, B430212C06Rik,
Afg3l2, Cep192, 4930549G23Rik, Rnmt, Mims1, Rab27b, 4930503L19Rik, Stard6, ENSMUSG00000117984, Me2, Ska1, Rpl17, Gm23301, Snord58b, BC031181, Gm50313, Ier3ip1, ENSMUSG00000117732, Hdhd2, Loxhd1, A330094K24Rik, Epg5, Gm27239, Gm26012, ENSMUSG00000117888
